# alopecia-mental retardation syndrome 4

Organism: Rattus norvegicus
Source: Alliance of Genome Resources disease annotations
Evidence codes: IEA electronic annotation

An alopecia-mental retardation syndrome that has material basis in homozygous or compound heterozygous mutation in the LSS gene on chromosome 21q22.

Associated genes (1):
- Lss (lanosterol synthase): implicated via orthology, IEA based on LSS (Hsa)

Identifier: DOID:0080950
Synonyms: alopecia-intellectual disability syndrome 4; APMR4
Parent terms: is a autosomal recessive disease; is a alopecia-mental retardation syndrome
